microRNA: rno-miR-93-5p
Species: Rattus norvegicus
Database: miRDB v6.0
Method: targets predicted by MirTarget, scored from 50 to 100; a score above 80 is most likely real

Predicted targets, score 80 to 90 (112):
- Vldlr (very low density lipoprotein receptor)
- Snx10 (sorting nexin 10)
- Sall1 (spalt-like transcription factor 1)
- Ttc8 (tetratricopeptide repeat domain 8)
- Arhgap1 (Rho GTPase activating protein 1)
- Ogfod2 (2-oxoglutarate and iron-dependent oxygenase domain containing 2)
- Mmp24 (matrix metallopeptidase 24)
- Dusp2 (dual specificity phosphatase 2)
- Cc2d1a (coiled-coil and C2 domain containing 1A)
- Rgma (repulsive guidance molecule BMP co-receptor a)
- Gpr6 (G protein-coupled receptor 6)
- Pgm2l1 (phosphoglucomutase 2-like 1)
- Celsr2 (cadherin, EGF LAG seven-pass G-type receptor 2)
- Mospd2 (motile sperm domain containing 2)
- Crot (carnitine O-octanoyltransferase)
- Pcsk5 (proprotein convertase subtilisin/kexin type 5)
- Ahnak (AHNAK nucleoprotein)
- Uxs1 (UDP-glucuronate decarboxylase 1)
- Nr2c2 (nuclear receptor subfamily 2, group C, member 2)
- Scamp2 (secretory carrier membrane protein 2)
- Tbc1d9 (TBC1 domain family member 9)
- Socs6 (suppressor of cytokine signaling 6)
- Sh3bp2 (SH3-domain binding protein 2)
- Map3k2 (mitogen activated protein kinase kinase kinase 2)
- Oxr1 (oxidation resistance 1)
- Nup35 (nucleoporin 35)
- Cmtr2 (cap methyltransferase 2)
- Septin2 (septin 2)
- Cmpk1 (cytidine/uridine monophosphate kinase 1)
- Coil (coilin)
- Limk1 (LIM domain kinase 1)
- Has2 (hyaluronan synthase 2)
- Tmem196 (transmembrane protein 196)
- Etv1 (ETS variant transcription factor 1)
- Tmcc3 (transmembrane and coiled-coil domain family 3)
- Zfp512b (zinc finger protein 512B)
- Ntng1 (netrin G1)
- Kpna2 (karyopherin subunit alpha 2)
- Fam117b (family with sequence similarity 117, member B)
- Sds (serine dehydratase)
- Drd1 (dopamine receptor D1)
- Zfp367 (zinc finger protein 367)
- Erlec1 (endoplasmic reticulum lectin 1)
- Arhgap35 (Rho GTPase activating protein 35)
- Rap2c (RAP2C, member of RAS oncogene family)
- Sike1 (suppressor of IKBKE 1)
- Sall3 (spalt-like transcription factor 3)
- Zbtb4 (zinc finger and BTB domain containing 4)
- Arhgef18 (Rho/Rac guanine nucleotide exchange factor 18)
- Ptpn21 (protein tyrosine phosphatase, non-receptor type 21)
- Rab5b (RAB5B, member RAS oncogene family)
- Mapre3 (microtubule-associated protein, RP/EB family, member 3)
- Ndel1 (nudE neurodevelopment protein 1-like 1)
- Cald1 (caldesmon 1)
- Phaf1 (phagophore assembly factor 1)
- Mtf1 (metal-regulatory transcription factor 1)
- St6galnac3 (ST6 N-acetylgalactosaminide alpha-2,6-sialyltransferase 3)
- Kif5a (kinesin family member 5A)
- Snx8 (sorting nexin 8)
- Osr1 (odd-skipped related transcription factor 1)
- Psd (pleckstrin and Sec7 domain containing)
- Scn1a (sodium voltage-gated channel alpha subunit 1)
- Gigyf1 (GRB10 interacting GYF protein 1)
- Npat (nuclear protein, co-activator of histone transcription)
- Efcab14 (EF-hand calcium binding domain 14)
- Pdgfra (platelet derived growth factor receptor alpha)
- Tph1 (tryptophan hydroxylase 1)
- Trpv6 (transient receptor potential cation channel, subfamily V, member 6)
- Cep120 (centrosomal protein 120)
- Rhoc (ras homolog family member C)
- Rab33b (RAB33B, member RAS oncogene family)
- Mcm3 (minichromosome maintenance complex component 3)
- Cyp4a2 (cytochrome P450, family 4, subfamily a, polypeptide 2)
- Hs3st5 (heparan sulfate-glucosamine 3-sulfotransferase 5)
- Sema4b (semaphorin 4B)
- Pxk (PX domain containing serine/threonine kinase like)
- Sox4 (SRY-box transcription factor 4)
- Jpt1 (Jupiter microtubule associated homolog 1)
- Map3k12 (mitogen activated protein kinase kinase kinase 12)
- Klf9 (KLF transcription factor 9)
- Entpd7 (ectonucleoside triphosphate diphosphohydrolase 7)
- Ankib1 (ankyrin repeat and IBR domain containing 1)
- Sar1b (secretion associated, Ras related GTPase 1B)
- Gramd1a (GRAM domain containing 1A)
- Vsx1 (visual system homeobox 1)
- Atad2 (ATPase family, AAA domain containing 2)
- Spns2 (SPNS lysolipid transporter 2, sphingosine-1-phosphate)
- Mink1 (misshapen-like kinase 1)
- Fibin (fin bud initiation factor homolog)
- Ppp1r21 (protein phosphatase 1, regulatory subunit 21)
- Rbl2 (RB transcriptional corepressor like 2)
- Rb1cc1 (RB1-inducible coiled-coil 1)
- Afg1l (AFG1 like ATPase)
- Styx (serine/threonine/tyrosine interacting protein)
- Bmpr2 (bone morphogenetic protein receptor type 2)
- Oas1e (2'-5' oligoadenylate synthetase 1E)
- Zfp707 (zinc finger protein 707)
- Lzic (leucine zipper and CTNNBIP1 domain containing)
- Tle4 (TLE family member 4, transcriptional corepressor)
- Cnot7 (CCR4-NOT transcription complex, subunit 7)
- Pkia (cAMP-dependent protein kinase inhibitor alpha)
- Mylip (myosin regulatory light chain interacting protein)
- Gpr63 (G protein-coupled receptor 63)
- Ssh2 (slingshot protein phosphatase 2)
- Retreg2 (reticulophagy regulator family member 2)
- Fat2 (FAT atypical cadherin 2)
- Pde3b (phosphodiesterase 3B)
- Tsg101 (tumor susceptibility 101)
- Tiam1 (TIAM Rac1 associated GEF 1)
- Bcl11b (BCL11 transcription factor B)
- Cnot6l (CCR4-NOT transcription complex, subunit 6-like)
- Trappc14 (trafficking protein particle complex subunit 14)

Predicted targets, score 90 to 100 (83):
Aak1, Acer2, Arhgap12, Armc8, Atg16l1, Brms1l, Btg3, C1h6orf120, Capn15, Caps2, Casp8, Ccng2, Cd69, Cep97, Cercam, Chd5, Clock, Ddhd1, Dennd10, Dync1li2, Epha4, Ezh1, F3, Fam221a, Fbxl5,
Fbxo48, Fcho2, Frmd6, Fyco1, Gon4l, Gpr137c, Hbp1, Kif23, Klf11, Laptm4a, Ldlrap1, Lima1, Lpgat1, Map3k14, Map3k8, Marchf8, Mastl, Nagk, Nedd4l, Neurog1, Nkiras1, Npas2, Pkd2, Plekha3, Prr15,
Prrg1, Pthlh, Ptpn4, Rab22a, Rasd1, Rasl11b, Retreg3, Sfmbt1, Slc24a2, Slc40a1, Slc6a5, Sos1, Sqstm1, St6galnac6, Stk17b, Stx6, Tmem127, Tnfrsf21, Topors, Trip10, Txnip, Uri1, Usp24, Usp3, Usp32,
Vangl1, Wdr37, Xrn1, Zfp148, Zfp9, Zfp91, Zfyve26, Zfyve9
